Organism: Homo sapiens
Source: Enrichr library PFOCR Pathways 2023
Set type: genes read from a pathway figure of a published paper
Resource: https://pfocr.wikipathways.org/

Genes (9):
- DAZAP2 (DAZ associated protein 2)
- KPNA3 (karyopherin subunit alpha 3)
- UBE2E3 (ubiquitin conjugating enzyme E2 E3)
- XBP1 (X-box binding protein 1)
- SRP19 (signal recognition particle 19)
- CP (ceruloplasmin)
- UBE2G1 (ubiquitin conjugating enzyme E2 G1)
- CASP3 (caspase 3)
- ETV6 (ETS variant transcription factor 6)

Set: PMC2575400 F2
Study: PMC2575400
